# Cardiac Conduction Defect, Nonprogressive

Organism: Homo sapiens
Source: Rat Genome Database disease ontology annotations
Evidence codes: IAGP association of genotype and phenotype

Genes annotated directly (1):
- SCN5A (sodium voltage-gated channel alpha subunit 5): IAGP from ClinVar PMID:11234013

Identifier: DOID:9006508
Parent terms: is a Cardiac Arrhythmias
